Set: dorsal part of m1A
Species: Mus musculus (genes given as human orthologs)
Database: Harmonizome dataset Allen Brain Atlas Adult Mouse Brain Tissue Gene Expression Profiles
Set type: tissue
Association: gene-tissue associations by differential expression of gene across tissues
Measurement: gene expression by in situ hybridization

High expression (691):
RAMP1, SEPTIN12, SLC25A29, FCN1, POFUT1, UBL4B, ACTN2, RHBG, MIS18BP1, ADH4, PPP1R27, CYTH4, TREM1, DSG3, LRIT2, C4orf46, CLDN7, LYPD4, NADK2, PPP1R3D, TRIM21, GP1BB, ZNF551, OPLAH, PPA2,
LIMS2, OR1N2, LAMP3, DUSP11, MICB, GPC5, DDX21, TKTL2, POLR1C, DOK3, CEP112, ZBTB2, TCEAL7, ELP4, PKIB, RNASE12, NPM3, OR1S1, ZBTB7B, LOC100505767, ZNF14, CLPB, KLHL1, OR4N5, TTK,
AP1S2, SLC24A4, CD83, BMP4, MED12L, ALDOB, FLNC, COL15A1, LIG4, NCR1, CCL28, PPT2, CCDC39, NBAS, HPSE2, NR2E1, H2AC15, FCRL1, HELT, CACNA1S, TBPL2, BICD2, ARRDC3, LHFPL4, IGDCC3,
RDH10, ZNF606, KAT8, FANCI, PDLIM5, USP40, AHCTF1, RSAD2, SH3YL1, ZFYVE16, SLX4IP, CCL1, TMEM185A, PPARGC1B, ZNF467, IGSF10, C8orf76, ATP13A1, L3MBTL1, TFCP2L1, GHDC, NMRAL1, MTHFS, AXDND1, AMPD1,
HMBS, SCP2D1, SOX15, PLSCR5, BANF2, NRG3, ANKRD39, SLC25A43, MXD1, GSTO2, GABRR1, KYAT1, SPINK1, RHBDD1, DYNLRB2, NR2F2, CFAP44, KBTBD4, SLC2A9, ZNF639, DOC2A, ANGPT4, FBXL13, SLC25A41, TTC12,
ZNF354B, DOP1B, ZNF773, COL16A1, KRT6B, CMA1, BPIFB3, CD164L2, OR51E1, ZSCAN26, SPINDOC, ADAMTS3, DZIP3, C8orf82, ZNF804B, ASL, MAP3K2, BACE1, UBE2E1, RXFP2, SOCS3, PCDHA3, VWA5B2, PTPN14, ZBTB39,
TAS1R1, C20orf96, SLC8A3, HIGD1C, SETX, ZMYM6, SH2B2, SS18, NPFF, HK3, SBK3, KMT2E, CASKIN1, ZNF616, IL10, CCDC89, ONECUT2, MYO1F, NECAP2, ZFP64, PUM1, GYS2, CFAP100, YARS2, OGFOD1,
BRCC3, CACHD1, HGF, MAP1S, RALGAPB, PILRB, PIGH, ATG2B, HEPACAM2, SACK1G, SUCO, PCDH18, MORC3, IGSF5, EPHA10, RARRES2, CCSER1, SLFN5, CCNL1, ADCY7, DNAAF3, SPNS3, TWIST2, CLNK, ONECUT1,
RFX7, MYBPH, DNAI3, NR0B1, ARRB2, RASL12, ACSF3, MAB21L1, GPRC5A, C17orf75, AK7, NFKBIL1, GSPT2, URM1, NUDT14, CUBN, EPHA8, GPATCH1, TRUB1, SLC10A2, LCN9, RENBP, SERPINA7, RPL27A, ZMYND10,
SGPL1, TXNDC8, LRRK1, FXR2, ADIPOQ, CDH24, RWDD2A, LRRC43, ARHGEF15, SPMIP8, SH3RF1, BMF, ANGPTL3, DNAH12, TTLL10, NEURL2, FRMD4A, SUSD2, ROPN1L, ZFP30, GFRA3, MAP2K3, RAB9B, FBXL8, KDM4C,
GOT1L1, CSRP3, FBXO28, CCR10, HCAR2, VSIR, SPAG5, SLC2A2, IGSF8, CABCOCO1, EXOC1, OGFOD2, MAPK8IP3, UBAP2, SLC22A16, ABCB4, ARHGAP19, ZFP62, ATG5, TTC16, ASB10, FXYD3, AXIN2, TRIM40, PREX2,
LCTL, TMEM170A, TMEM71, ABCC4, DRC11, LIN37, RASSF1, SMCO1, TRIM66, USP31, DEF8, TTC7A, PDLIM4, FAM149A, OPALIN, FAM174A, SFT2D1, SLC34A2, TRIM10, CBFA2T3, NETO2, SNX3, VN1R4, MINAR2, TULP3,
ARID1B, CA9, CYP17A1, LRFN5, SCARF2, TMEM52, PKIA, MTARC1, TARBP2, FARSB, TM7SF3, IDS, PDXK, CSF3R, NPHP3, GNPTAB, USF2, AGMO, BNC2, PHLPP2, SLC22A17, TMTC4, SEMA3C, NPRL3, KIF24,
LRRC36, CDC7, ABCB10, SUCLG2, ZNF23, TMEM33, ZNF689, TMEM39A, PPIL6, OPHN1, CHFR, ICMT, DLEC1, RIIAD1, AIPL1, TRMT13, MCM7, CR1L, TSNAXIP1, CHD8, AMPD3, DNAJC27, FLYWCH1, SIRPB1, FOXF2,
ACP7, TUBGCP3, RASA2, KIDINS220, VPS18, RFLNB, CPSF6, FOXJ2, ELP6, STOML3, SLC26A5, POU4F1, CSTF2, DYNC2LI1, TMEM212, TMPO, PKP4, ANKRD13D, NAP1L5, HNF4G, MID2, SLC18A1, SELENOS, RPL37A, CCDC138,
CXCR4, KLK3, SPAG6, ADAMTS10, SEMA3F, SLC35D2, MASTL, PPP1R3A, AKAP7, SLC35A4, VWC2, PTCHD1, MAD1L1, CMKLR2, RNASE11, CLIP1, CPA3, NAP1L3, UBQLN2, BCL10, SLCO4C1, ANKUB1, B3GNT7, DOK2, OR10Q1,
HECW1, SCGN, TTLL9, PDE3B, SNRPN, ICA1L, CYP2C9, ZP2, PIK3C2A, OBI1, LSM14A, ZBTB11, NFATC3, KCNMB1, NDUFAF8, MRM2, RAD23B, SRPK3, OR13C8, OAT, CCDC120, MAB21L4, SUMO1, UNC80, NR2C2,
EFHC2, DNAJB7, TBC1D31, TRPM7, CYP2J2, PRPF4, ACTR10, HERPUD1, TGIF2LX, FAM227A, YTHDC2, STARD5, NPB, ZNF692, TMEM67, CYP4F22, SPMAP1, FKBP10, XYLB, GAP43, MON1B, GIMAP4, ADCY10, HOXB13, TSPAN6,
PATL2, ATE1, NECTIN2, SP4, SACK1D, RIC1, ITGAM, L3MBTL4, LY6G6D, NOVA1, SF3A3, WDR33, HS6ST2, RFX1, GMPS, SETD4, PLA2G4E, QPCTL, SOX9, SEMA6A, NUDT11, FCGBP, COLGALT1, ASCC1, MRPL4,
EBF1, CCND1, SCRT2, CHCHD1, LOC730159, CFAP141, C6orf15, KPNA6, OPRL1, FMO5, SH3PXD2A, ZNF511, GRK2, HJV, APOH, RTF1, WWP2, TINF2, KIFC2, OAS3, PCDHB15, GALNT6, VMO1, TBC1D16, C10orf53,
SIT1, TACR3, EMP2, ZNF585A, CALCRL, MSANTD3, NIPSNAP1, SIRT4, CD69, HOXA9, PRKX, WFDC8, DGKQ, SYN2, SOWAHD, HTRA2, ALG6, ZNF438, SLC35E3, STX16, GPA33, CD53, PRIM1, FOXA3, SERPINF1,
CSRNP3, RPS8, KCNA2, MEIOC, SLC1A6, PADI4, SETDB1, GLRA3, PTPRH, LENG9, RNASE13, GTPBP1, SMG6, STAT6, TTYH3, CORIN, AASS, EMC8, DLL1, SHC3, FAAP20, DGCR2, PLK5, PTGS1, CDC23,
STKLD1, BLTP1, GABRA1, UPF3B, AGBL5, SRD5A3, MBD5, EME1, SFXN4, GLOD5, TRAPPC12, PAQR6, OR4D6, PARD3, PRKN, CLCN7, BBS9, ARHGAP5, STRA13, SCRIB, METTL27, FERMT2, JADE2, CBLN2, CCN5,
SHROOM2, KIF13B, SPO11, ADAM33, SLC22A23, AP3M1, AGR3, CCDC121, CEACAM1, IBA57, PKHD1, CENPP, CEP295, RAG2, MCOLN1, TMCO1, C3orf18, TRIM63, CDH18, KCNK4, ACKR3, TFAP2C, C17orf67, CLEC1B, CAPZA3,
TLN2, APH1B, CUL7, NOS3, XKR6, CPSF1, PDE6B, DHX9, CAPSL, KLHL36, RPL26, SHOC1, PRR18, GALR2, C20orf173, FAM227B, SYDE2, OR56A3, CCDC97, RGMA, TMEM109, FAM162B, DENR, IER3IP1, GPR35,
MYCBP2, GK, MZT1, SH3GL3, CDK15, ZW10, ZNF608, BCL11A, HPDL, LRP1B, CIMIP6, AP3B1, SLC11A1, CAMTA1, GSTCD, OR6S1, SPRR3, CEP128, ZNF280C, CASP8, DKK1, LETM1, CLIP2, SLC17A6, FFAR2,
EPB41L4B, SHCBP1L, GPR19, SAXO2, EIF5, NEU4, SLC35A5, TGFB1, GZMA, ATP8A1, BRCA1, SH2D7, RINT1, ANTKMT, TACC3, LAX1, JMJD4, UBR3, SLCO6A1, COLEC10, SSPOP, SPECC1L, CDH23, NANOG, GRM7,
EVX1, CPNE3, WBP2NL, WWTR1, RAB31, HOATZ, GON4L, SPIN4, PCDHA10, INIP, MBOAT7, FAM124B, ANKRD2, TRIM38, GDPD3, ADAMTS16

Low expression (595):
ARHGAP30, PLEKHO2, MORC1, SCMH1, MCEE, BTG3, JAML, GATA6, RNF139, MET, CMTM2, HSPB1, PGM5, RAB32, USP1, CDC37, RPAIN, NCSTN, PLA2G2C, HMOX1, CIMAP1D, EXOSC6, BCL2L13, CD5, MLEC,
GGT6, RETREG1, PRR16, PDZK1IP1, MYLK4, LARP7, RCC1L, RPS6KB1, TAB2, SELE, TSLIG3A, HAT1, EIF6, DPEP1, ANKAR, MRPL33, PHTF2, ANKLE2, ACY3, DMRT2, LUC7L, C11orf24, ANTXRL, CTHRC1, LIN54,
PROZ, PDIA5, TGM1, GP9, TCEAL5, LUM, TRIM17, GINS3, FETUB, CEP290, MAIP1, HENMT1, THRSP, PUDP, TNFRSF18, NUF2, CRISPLD2, LRRC58, SMCO2, YIPF4, YAP1, GPN2, TRH, C1QTNF7, NUDT17,
MEP1A, PLSCR1, KCNRG, RRP36, ZNF672, FBRS, RPL18A, BTN1A1, TDO2, ITGB3, VILL, C1R, UBE2D2, TMEM253, AZIN1, DGLUCY, SI, REEP6, TM6SF1, SUGT1, ZNF469, SIPA1L3, NCF1, TCIM, DVL2,
CCDC8, LCK, MCRS1, ZCCHC8, ARHGAP24, FYB2, EIF3B, ROR1, THAP7, CEP95, CSRNP2, XCR1, FANCM, TAL2, LYRM9, TUSC2, KRT24, S100A14, ECE1, STARD8, HOXC8, KRT80, MKNK2, ARHGEF9, OPA3,
SLC4A5, COL4A4, GLMP, KLHL31, KRT25, NOL11, TAB3, DENND1C, TRIM60, TEX12, UPP1, CCL21, HSD3B2, FANCB, ACAP1, UGT1A1, TSPAN31, TBR1, ST6GALNAC6, ECI1, MRPL12, XKR7, ISX, ZYG11A, C1orf35,
SORBS2, RIBC1, GIP, SMARCE1, NHEJ1, WARS2, LANCL2, SYTL5, REEP4, LDLRAP1, EVC2, SYCN, MANEA, ATF6, TMEM161B, MIEN1, RAD51D, KLHL12, ZBED3, JPH1, ATG14, NCOA2, CDK5RAP1, PDE6H, RHEBL1,
AADACL4, DDAH2, BORA, PRXL2C, CCR1, SERPINA6, UCK2, KLK7, MAPK4, PWP1, CNTD1, THBS2, RAB39A, KIN, SPMIP3, GTF2H1, IFT57, STRA6, SON, BCHE, PDYN, SMOC2, PTGIS, TSTD1, POC5,
BORCS7, PABPC4, PELI2, ADORA2B, DNAJB11, SPATA21, HEYL, ACP2, METTL5, ISG15, CD7, CAV2, SH3BGRL, PPFIA2, MYOZ1, ASGR2, CNDP2, LRRC71, SPTLC1, PARP14, ING4, CSNK2B, SIGLECL1, CREB3L4, FST,
OTOP3, SLC25A20, SERPINE1, OLFML2B, CA7, ADRB2, DSCC1, NDUFB3, MRPL36, METTL6, RAD51AP1, PADI6, ZDHHC19, SYTL3, RASGRP4, GBA2, FITM1, TMEM38B, FBP1, COMMD1, MSH4, COQ8B, NANP, LAMA5, NIFK,
MRPL43, FKBP7, MOCS3, TYMS, FOXR2, DNAH10, EPC2, APOA2, METTL13, OR4B1, ARHGAP9, TBC1D12, ARSA, CFAP119, MTR, PROSER1, NFXL1, ZNF638, TRMT5, TANC1, TRPC6, NOL4, CRTAP, ESCO2, TMEM213,
CAMSAP1, PEAK1, RPA3, MAP3K1, CD226, S100A5, SLC25A22, LIPI, TTC13, FTSJ1, TTC36, RAB7B, BCL7C, AAMDC, NIPAL1, DIAPH3, KLHL27, COQ10B, TSHZ1, BHLHA15, SP7, EDA2R, CDC73, C2CD4A, AGFG2,
SLK, CASS4, TMEM252, GNB1, CAP1, ADAD2, PKD2, BRDT, POU2AF2, PLXNA2, SLC39A6, GIN1, NXNL1, SP8, RBAK, IQGAP2, PDSS2, SAA1, TRIM45, BDKRB2, GGH, KRT23, ACTN4, COL20A1, ARID3A,
GATA4, MRPL44, GSTM4, BORCS5, KERA, APBA2, UFSP1, ZNF317, KRAS, TGFBR3, GZMH, NAF1, FAM167B, WBP4, TERT, KNG1, MSI1, ATP6V0A4, NLRX1, PRDX4, UPK1A, SLC22A3, GYPC, TAF5L, GCC2,
TMEM171, MAML3, MMP19, BOLA3, AMDHD1, C8orf33, ELOVL3, FBXL20, RAB5IF, PCDHGC5, ACTL7A, KLK8, WNT4, SLC46A3, CALN1, ITGB3BP, XDH, CIMIP4, BAIAP2L1, PGD, MTHFD2, BBLN, RIMS4, RNPEPL1, IQCE,
MRPS12, EGLN2, THEM5, NALCN, OTOL1, ERCC3, GALK1, PRSS23, IKZF3, TIMM50, SKIC2, KLHL40, PPP1R14D, C2orf80, DSE, FBXO48, TOR1B, THOP1, COPE, TMEM114, GXYLT2, NKAPL, CACNG3, CD8B, GIT1,
IL17RD, KATNIP, ECM1, BCL2L11, POLR3C, PRMT6, PRSS36, SERINC2, HSPG2, FABP2, GPR88, MEPCE, NPC2, TPK1, YRDC, PARP2, GANC, TRIM33, MATN1, PPM1L, ADAMTS7, PPP1R9B, CCHCR1, MST1R, TNNI2,
NUCB2, ZC3H18, THOC1, CENPE, MICU1, MARVELD3, STEAP1, DCUN1D3, DDX10, FHL2, PRKD1, NTMT1, NAT8, IL27, HYAL3, MCU, LACTB, SEL1L3, FBXO43, SMYD4, MFAP4, CIB3, YJU2B, COPS7B, GAPDHS,
COCH, ETFDH, AK3, RAB3GAP2, ACSM3, C8A, GID8, HOXD4, DKKL1, NMI, RNF181, PLPPR4, ADAT1, ALG8, CXCR3, PRKAG1, SH2D4B, RNF121, CWC27, NAPRT, LIMA1, SPACA1, GORAB, PLA2G4D, FAM91A1,
RMND1, RTP1, GPD1, LEFTY1, NAB1, C8G, ZBTB38, RNF167, CD22, SNIP1, REXO2, CCPG1, PRR15, ADAMTS8, SNRPB2, ARF6, CCDC157, GRHL1, CETN2, MESD, HHIPL1, PTPN22, NMRK1, YIPF5, UCP2,
SFTPA1, RABL3, NINJ1, KLF3, HNRNPH2, SSC5D, OLFM1, NIBAN1, SLC4A10, MRPS21, EGLN1, C3orf38, LCMT1, KRTDAP, ABHD5, SMG5, ANKLE1, GDNF, RPH3AL, NAALADL1, RNF40, EIF3A, LSM4, SMAD4, DHX40,
CLIP4, RFC2, DPPA4, ALOX5AP, ZNF148, RPL37, YBX1, PCSK5, SLC17A2, NUDT9, TRIAP1, GCLC, MRPL52, BBS1, C2orf69, C5orf46, FOXD2, MRPS18B, GINS4, CMPK1, PPP1R3C, GFM2, OPA1, TOMM6, RAB3B,
RILPL2, LBR, ENPEP, ZFP36, CLMP, DPM1, ZDHHC18, B9D2, GABRA2, FGF6, FOXF1, MIMS2, PARD3B, C3, NMB, SLC25A45, C3orf70, PODN, TPP1, GPR143, GALNT18, DSN1, RALB, ARC, XKR4,
HADH, FAT4, PHYHIP, ZBTB44, IGF2BP3, DNAJA1, FAM90A1, SOWAHA, LATS1, TNNT3, CSRNP1, NTN4, CACNA2D3, INSM1, PIK3C2G, ZC3HC1, RGS16, PPP2CA, SLC25A51, HYAL2
